whole body
Homo sapiens, Harmonizome dataset TISSUES Experimental Tissue Protein Expression Evidence Scores

The main part of an animal body especially as distinguished from limbs and head. (BRENDA Tissue and Enzyme Source Ontology, BTO_0001489)

Set type: tissue
Association: protein-tissue associations by integrating evidence from experimental studies
Measurement: association by data aggregation

Genes (1648):
DDI1, GTF2H4, ZNF592, MDGA1, NRIP1, HSPG2, CEBPB, BFAR, SPTBN4, SPTBN2, COL12A1, TRGC2, SPX, GPI, HAUS8, MACF1, NHERF4, USF2, NCF1, ISG20L2, NFE2L1, AHNAK, DOK7, AHNAK2, VMP1,
CALM3, DMRTB1, TAGLN, ALPP, SEC61A1, ATP5F1C, NPC2, SELENOF, MB, SLC17A7, IFT88, SYT1, DRC7, ENO1, FBXO15, CSHL1, NKAIN2, CEND1, CNR1, ADAM12, OPALIN, DYNC1I1, SAMD4A, ADCY1, LHPP,
REG1A, CPLX2, ACTN1, ACTN4, HGSNAT, IQCN, KLHL10, ADIPOR1, KCTD19, TUBA1B, TUBA1A, EEF1A1, EEF1A2, NFYC, CCNI2, DCN, MOG, RFPL4A, CD24, PSG9, PSG6, PSG4, PSG5, PSG2, PSG3,
CTRB1, CKMT1B, DEFA1B, UBA52, MESD, CTSC, CTSS, GLUL, NT5C1B, PNLIP, PRH2, RPGRIP1, CDH17, LINC00488, DEFA5, DEFA1, YWHAQ, GRIA4, ACSBG2, RPSA2, FGF1, CRYBA2, CRYBA1, CRYBA4, DCTN4,
RAN, CEL, SNRNP200, GADD45B, PRR30, YY1AP1, CHRNA2, AARS1, XBP1, C2orf42, MUC7, MUC4, RELN, KLK2, KLK3, IGF2, SLCO1A2, COL1A2, WBP2, CALB1, DSP, KISS1, COL17A1, FOS, KRT6C,
KRT6A, MROH7, SERPINA4, SERPINA5, FOXRED2, MUC15, MUC13, MUC12, SHISA4, WNT7B, PHF7, RPS27, RPS28, DRD4, EMP1, TMSB4X, WDR1, MAGEE1, IRGC, CLEC4F, PGK2, CKAP2, DNAAF8, TMED4, FASN,
CD59, SPATA4, H4C3, PINK1, DCAF5, HPX, EEF1G, RPL4, ITM2C, PRM1, PRM2, IGHG1, CAMK2A, WDR45, PBK, TAGLN3, ITM2B, KLF6, LCN1, LCN2, ECH1, CYP2A6, RNFT1, ADAMDEC1, HSPA1B,
HSPA1A, CXCR2, CXCR1, CRYBB1, AQP4, ETNPPL, ACTC1, RACK1, FHL1, FTH1, PHYHIP, TNXB, TNXA, FLNA, TUBB, LRTM2, RBFOX1, B2M, RFX4, RFX2, IGFBP1, IGFBP4, APLNR, BRDT, SRRM2,
ARHGAP28, SEMG1, SEMG2, DAZL, RAP1B, LLGL1, NPPA, PDCL3, KRT5, KRT4, SPTBN1, TFAP2A, NEK4, AURKC, SKAP2, ZHX3, DES, ERMN, CLPS, SLC40A1, KRT17, KRT16, KRT14, KRT13, TM9SF2,
GRIA3, CMTM2, GNG3, OMG, CYP19A1, ZMYND12, ZMYND10, BOLL, CELA2B, TMEM59, GMDS, BPIFA1, PRPF8, CD177, CREM, CANX, CSF3R, SKP1, MAEL, DDX4, HLA-E, PAQR6, FADS2, ARMH4, ACTB,
JUN, ANXA8L1, UBB, UBC, KCNJ10, TNFRSF10B, CLCA1, APOL1, OGA, PKM, LAMP1, ASAH1, SLC8A2, PPY, TICAM2, CGB3, ARL6IP5, MYCBPAP, ANKRD7, ANKRD1, ANKRD2, GPNMB, CLPTM1L, PSG11, CAPZB,
GABRG2, GEMIN4, TGM4, EIF3H, EIF3B, EIF3E, ANXA2, ANXA5, ANXA4, PYGB, PYGM, NXF3, BCAP31, GPRC5A, CALD1, SERPINC1, ACSM2B, FLNB, MYOZ1, GDAP1L1, GLE1, PSEN1, CACNG3, SELENBP1, GLB1L,
SMTN, NEFL, LCA5L, APOA1, SPARC, PRG2, PRDX2, MMRN2, IFI27, ZC2HC1C, ALDH1A1, ALDH1A2, ZNF488, NRSN1, GRM4, EBI3, HRG, CTRB2, TMED10, IGHA1, TLN1, ACRBP, CAMK1G, CNTN2, CNDP1,
KPLCE, RFPL3S, SPAG6, STEAP2, TDO2, RPH3A, IGLC1, ITIH1, RNF38, TPPP, INTS7, MYL7, MYL3, MYL1, MYL9, MYLK, CORO2B, STK31, DNAAF3, CLEC16A, CRYAA, LDHC, AIPL1, ASS1, ATP2A1,
GRN, NPTX1, MYO1C, JCHAIN, ZFAND4, SLC39A12, MPO, POLRMT, ADH4, CORO7, BCAT1, CMTR1, BFSP1, HLA-DRB1, FN1, RHO, CRYGS, UBE2I, SLC44A4, C1S, CBY2, COPZ1, LUM, LGI1, TCP11,
KIF2B, OPRPN, F2, PLP2, MDM2, CD63, SREBF2, KCNIP2, ACTL7A, ETNK2, GLRA2, SFMBT1, ARPP21, TPM2, TPM1, CCT6B, PERP, GAPDH, FSCN3, SMCR8, TACC2, SLC2A14, RPL23A, GSG1, HERPUD1,
SFTPB, TSC22D1, ADAMTSL4, CA2, CXCL5, NDUFA9, EIF5, C16orf82, SDCBP, FHL5, FBLN1, TGFBI, CORO1C, WASF1, ADAD1, POC5, SHCBP1L, PAPPA2, DIRAS2, STAG3, ATP1B2, ATP1B3, ATP1B1, FABP7, GABRA5,
GABRA6, GABRA1, GRIA1, ADH1B, MLEC, SLC30A8, CNN1, OLFM4, LRPPRC, FDPS, RAB3A, OLIG2, OLIG1, TCL1A, HSD3B1, TBR1, TTN, LRCH4, LRRC37B, DCUN1D1, DCUN1D2, AIFM3, CCN2, HADHB, HADHA,
TKTL1, TKTL2, CSH1, FCGBP, CABS1, SLC25A44, CRISP2, TCHH, KRT20, RUNDC3A, GABBR2, TNNT2, PDLIM4, PDLIM1, TMEM151B, HUWE1, TNNI3, TNNI1, FOXA1, PDYN, CELA3B, PDIA4, CD164, TTC21A, MUC2,
MUC1, FGL1, WHRN, EGFL6, TRIM36, ADO, CD1B, CD1A, CELF4, SEZ6, DDB1, FUCA1, SERPINA12, KNG1, ACTG2, IDH2, DUXA, HPCAL4, CTRC, ROBO4, SLC26A3, PPP3R2, SCG3, SCG2, CDH1,
MYO3A, RPL41, SLC5A6, RNF213, SEPTIN9, SEPTIN7, MYL11, NECAB1, SARAF, ST14, SEC23IP, PDE6G, RBM12, MVP, SOX8, ADCYAP1R1, LDHA, STK40, TMEM212, CFHR1, CADPS, NDRG1, PIGR, SWT1, PLPPR4,
PLPPR1, AKAP3, KLHL32, CETN3, CDK5RAP3, SLC22A11, CES2, HBA2, FAM3D, ERBB2, FPR2, RPL36A, SPDYE3, TMEM59L, NKX3-1, CPNE6, NCAN, DNAI1, REG3A, SULT4A1, EEF2, LIPF, RTCB, ATP6AP1, GABRB2,
LCMT2, LRFN4, CCIN, PTGFRN, ACHE, RPS19, PTPRN, APCS, APC2, TUBA3C, TUBA3D, CLDN3, SNX22, TNFRSF1A, AMBP, VIM, GAPDHS, COL1A1, CD46, PAK6, PAK5, CLGN, SMARCA5, CKB, CKM,
HSP90AB1, OR4F3, IGLJ3, SUMO2, ZIC4, AMPH, ACP3, HAPLN2, PRKCG, ZNF574, RPL10, MORF4L2, CFC1B, IAPP, MYH11, PGF, PGC, PDE1B, ESR1, A2M, AMY2A, OPCML, ADGRB2, ADGRB3, SPARCL1,
MYOF, SLC12A5, PIWIL2, PIWIL1, SPDYA, GKN1, TAGLN2, ATP2B2, GSTK1, CABYR, PCK1, SAA2, C9, C3, PGA3, PGA4, PPP1CA, MPPED1, PTH, DDX17, TRIP13, GPR137, GPR85, NPIPB3, SLC35A4,
DLK1, LTF, CNTN1, GATA3, BAALC, ATP4A, ATP4B, VSIG4, MAP6D1, SERPING1, GPR37L1, TSPAN3, TSPAN1, THBS1, HSP90AA1, HSPA8, HNRNPDL, SYNPR, SAG, GCG, KIF5A, MED26, RPS2, VDAC2, IGSF21,
RPL28, ACSL5, COL3A1, F11R, CYP2C9, CYP2C8, CEACAM1, CEACAM7, STX17, BCAN, SCN4B, ACTA2, TSTD1, KCNQ3, RCVRN, MGAT4B, TNNC1, TNNC2, MYH6, MYH7, MYH9, VGLL3, VGLL1, CADM2, SATB2,
PHF11, GK2, CAPN1, HBG2, DPY19L2, NTM, ROPN1L, USP2, BGN, APH1B, PLG, MT3, TMOD4, TMOD2, SFTPA2, SFTPA1, KRABD1, ATRN, GNGT1, ITGA3, ITGA6, ITGAD, CRTAP, CFD, CFB,
SEZ6L, PHACTR3, ERGIC1, B3GAT2, B3GAT1, CALM2, DLGAP5, CHMP7, LRRC27, GCNT3, CFAP210, LNPEP, ALPL, DDIT3, DDIT4, GOLGA8F, PTPMT1, BTG1, PSMB5, PSMB2, PSMB1, CIBAR1, SYCE1, ZPBP, SLC17A6,
CHMP4B, PPP3CC, RPL12, TEX28, SYT2, SYT5, TIAL1, TTC29, IFT56, ENO3, ENO4, MCL1, FKBP1A, NKAIN4, MAP1B, RPL18A, EPB41L3, EPB41L5, ACSS2, WNT2, AGXT, PCNP, PACRG, ILF3, SAFB,
PPP1R27, LMX1A, GBX2, CCNA1, DYNC1I2, TMC5, LAMB3, MPHOSPH8, GJB6, SAMD4B, HLA-DMB, CASQ1, CASQ2, TNNT1, ABI1, TIMP1, C4B, MEIS2, KCNA1, BHMT, FTL, ACACB, CYFIP1, EXD2, KLHDC2,
KLHDC3, SPATA16, SPATA18, HLA-B, CITED1, SRCIN1, MMS19, ACTN2, ABLIM1, RAB6A, GDI1, SPART, COX5A, COX5B, PDXK, INSL3, FECH, KLHL17, RAPGEF3, TPD52L3, CATSPERE, PLOD3, HPCA, SLC25A39, TUBA1C,
RIMKLA, NPLOC4, ORM1, ORM2, PSMD11, RTF2, MOBP, MYLK2, LOXHD1, CEP43, CALR, DHX29, CLEC1A, PABIR3, SPRR3, SSX2IP, LRAT, DCXR, TLE5, HSPA4L, PDHA1, TCAP, CKMT2, SEL1L3, LYPD4,
CALCOCO2, RGS5, IFI30, FAT1, PSG8, GAMT, MARCHF10, H1-4, HSD11B2, HSD11B1, SLC38A7, SLC38A1, SLC38A9, YBX3, STIP1, POM121L4P, NCOA4, HIGD2A, DAW1, HNRNPAB, HNRNPA3, HSPD1, TPI1, CTSK, CTSF,
CTSG, CTSZ, UBA2, PENK, JARID2, SDS, IP6K2, IP6K1, MUCL3, PLAC1, GOLGA8DP, BLTP2, NR5A1, CACTIN-AS1, USP11, UBAC2, TSPYL6, TSPYL1, XIRP1, DEFA4, DEFA3, GSTA2, SIGLEC14, SYNPO2, CNBP,
ETFRF1, CCL4L2, AGER, SPMIP4, PLD3, RUSC1, PPIA, NAA50, TDP2, PI3, EPHA5, TF, CYP3A5, DCTN1, RPS4Y1, ITGB4, MAT1A, FGG, FGA, FGB, MAP3K20, AHI1, HNRNPL, ABCB6, CTXN3,
HERC2, PEX5L, PRR35, MKNK2, OSBP2, LRP5, TBCCD1, MAP4, CAMLG, ANKMY1, PSMG1, RRN3P2, TUG1, RELA, HDGF, KLK6, RHBDL3, COPS6, ZNF337, FAM168B, ENO2, GPS1, TTC16, ZFP90, EGR3,
EGR1, DNASE1L1, SNORD1C, GTF2A1L, SFRP2, LACRT, COL6A1, COL6A2, SNCB, GPN3, DNPEP, PDZRN3, DDX25, TWSG1, P2RX5, ZCCHC14, DST, CENPBD1P, NFATC4, TAS2R20, AP2B1, PVR, CDK20, NRIP3, SH3GLB2,
TEX19, TEKT3, KRT6B, COMT, LTA4H, ZDHHC21, DNTT, SOD2, VWA1, MAPK4, VWA3B, SERPINA3, SERPINA6, TAT, MUC17, MUC16, MBTD1, P2RY12, EVPLL, DAB1, CSRNP2, BUB3, ADSS1, OGT, TMEM130,
SLC35H1, TCP10L, AUP1, CLDND1, RIC8A, RPS26, RPS20, RPS21, RPS29, CHMP1A, TMBIM6, GLG1, ODF1, TMEFF2, STUM, APBB3, DIAPH3, COX6A1, POU2AF1, SNX32, ATP6V1E1, ATP6V1E2, ALDH3B2, PEBP1, CBX5,
CBX3, PFKP, PFKM, SSR1, SSR2, APOC2, APOC3, APOC1, HM13, PGK1, CHURC1, CDH16, MBP, BCL2L1, PCMT1, CPA2, TMEM50A, TMED3, BAIAP2L1, TMED9, HNRNPD, SLC6A13, CD55, SPATA8, SPATA3,
SPATA7, MFSD11, TP53I13, AHCTF1, SH3BGRL, SERINC1, SERINC3, DCAF7, C10orf71, TNP1, SLC6A16, HMGCS2, OAZ2, OAZ1, DVL3, RPL8, RPL9, RPL5, RPL3, SCD, FSCB, PDXDC1, HOOK1, SEBOX, TBC1D10A,
ZSCAN18, WDR46, PRKDC, RIMS1, TMEM67, MCAM, KLF5, ZNF544, ZNF540, FAM163A, JAKMIP1, PHGDH, HDGFL1, AMOTL2, SCML2, NRL, NUP210, CDHR5, HARS1, DGCR2, NOX1, NOX5, MTFR1, GLOD4, PTGIR,
HSPA13, KIF9, CCDC74B, LAPTM4A, ESYT1, SLC9B1, HHATL, GPBP1, CYP2C18, NUTM1, AQP3, IGHV3-48, GATAD2A, SPOP, S100A10, S100A14, S100A16, KLHL7, KLHL1, FATE1, UBQLN3, DAPK1, ULK4, UBQLNL, UBL7,
SV2A, EHF, HSD17B12, ZNRF4, EFCAB5, EFCAB6, MT2A, PSMD8, PSMD3, COPS7B, CRNN, STXBP5L, CERS3, EXTL1, HDAC11, SYNM, POLE3, SLFNL1, SYN1, GABRB1, DKKL1, UBE2L3, STT3A, SLC13A4, RGS11,
PLAT, PMM2, GRIN1, DHX9, PSAP, LRPAP1, SMAD3, TCEA2, DPT, PNN, CHFR, SYPL1, RFX8, IGFBP7, IGFBP5, BRD1, VIL1, CFAP36, AVPI1, ASAP2, OLR1, SRRM4, EFHC1, PLSCR1, OGDH,
H3-5, CCL21, CCL20, CUX1, GLYATL2, LDLR, ACRV1, MYOD1, BIN1, RND1, KASH5, ATP5F1A, LMNA, GULP1, FLVCR2, MARCKS, FOXH1, STAT6, HLTF, KRT2, KRT7, KRT8, CHMP2B, PHC2, ZNF365,
NCAPG2, GRK2, DPEP3, APOE, APOB, APOH, CABP2, FBXO31, UNC79, LGALS3BP, NEK2, G0S2, CCDC7, LETMD1, ECE1, CAV1, TTYH2, GBA2, TBPL1, ATP5PO, ATP5F1B, ATP5F1D, MPZL1, NHERF2, CPE,
KRT15, KRT10, GABRD, KRT18, TM9SF4, TM9SF3, ACAA2, ARIH2, ARIH1, CMTM6, LAD1, FUS, SERPIND1, CLK1, SPATA33, CYBA, HSF1, ZNF473, KPNA5, KPNA2, B4GALT4, FCN1, HSPB1, SCGB1A1, FOSB,
PSMA3, TCF21, KARS1, ATP5IF1, PRNP, PRND, MGST3, PRSS54, SPATA31G1, CBLIF, WDR77, PRPF6, DEFB119, DMBT1, PMEPA1, TMSB10, QSOX1, EIF4ENIF1, TRIM29, TRIM24, PPDPF, MYL12B, NAP1L4, ABHD8, ABHD2,
GTF3A, MAPK10, PTGDS, TBC1D26, TBC1D28, ANKRD36, SLC27A5, TBCK, SKP2, LRRFIP1, SEC11A, MAEA, CDH2, TIMP2, TSACC, SLC7A8, SLC7A2, AMER2, RAB8A, SCPEP1, CARNS1, CMPK1, PLOD1, JPH3, PRKRA,
MST1, FITM1, FUT9, FUT8, GH2, SFN, STARD10, ETS2, MGAT1, MGAT5, MMP2, MMP1, IRF2BP2, USP33, UBAP2L, SUPT7L, JUP, FSTL5, NUF2, IGHMBP2, AKR1A1, RNF220, SEZ6L2, CYP2C19, TMX2,
FLG2, AQP1, APOL3, LCP1, ATP6V0C, LAMP5, LAMP2, ALDH2, NCAPG, PARP1, EIF3C, BCAS3, CD81, CD82, CCDC74A, BRI3, PTBP3, PTBP2, TAFA5, RFC3, NCAM1, REEP1, REEP3, ARL6IP1, SPTLC1,
NDUFAF7, PRKAR1A, SAR1B, SYTL4, FAM182B, MSL3, TMEM45B, TK1, IPPK, LY6G5B, FAM117A, ATP6V0D1, C4BPA, BTF3, AGBL2, PSMA1, PSMA4, PSMA5, ANGEL1, SLC34A2, UBR7, CCNI, NCKAP1, PIAS2, TEX30,
GSTP1, SMG7, DLG4, C22orf23, AHSA1, TGM2, EIF3K, EIF3L, EIF3M, EIF3A, NOL10, GREM1, PADI4, SAE1, CHIA, CAST, ADAM22, ADAM29, ANXA1, ANXA7, ANXA6, M6PR, MRGBP, PMS1, PMS2,
NXF1, GCN1, PPP1R12A, UPF3A, THY1, ANGPTL3, BANF1, AHSG, HYOU1, PLA2G1B, DDX56, GATM, GATC, EGLN3, IL18BP, SOX30, ACSM2A, FLNC, DEPP1, APLP1, TXN, MYOZ2, UROD, ANPEP, KLHL25,
GGN, EI24, LPP, LPO, LPL, GALNT9, GALNT3, PSEN2, ASCL1, KIF1C, ZFP36, C5orf47, COPB1, CTDSP2, TMEM87A, NEUROD6, NEFH, NRGN, EIF4EBP2, SPINT1, BRAP, HAX1, PLS3, XPO1, BMERB1,
NOLC1, CIRBP, DBH, STK32C, AP3S2, PITX2, CSTB, PSD2, SEC16A, SORD, GALE, FXYD1, RBP4, CHTF8, G6PC2, GPRC5B, RCN1, RHOC, RHOB, RASGRF1, HIGD1A, NPR3, HOXB9, CEP41, CTTN,
EIF2S1, EIF2S3, SNAI2, OSBPL10, ECHS1, ENG, CYP17A1, FEM1A, SETD5, PRSS23, TP53, CATSPERT, CTDNEP1, WAC, FARSB, MUM1, RNASE1, RNASE9, CCDC87, ZNF566, TOMM20, TOP2B, ECPAS, SDC1, SGCA,
RPL37, NUMA1, RPL31, DGKB, DGKG, CILK1, TXNDC12, ENC1, FLOT1, SLC38A4, MACC1, NR4A1, RBM39, RYR2, GPA33, P4HB, GAD1, NPDC1, ABCA2, NBEAL1, SCN8A, ITIH3, ITIH2, ITIH4, MIR3124,
RNF32, TPP1, FAM181B, MYL2, SPTB, YME1L1, SUMF2, SURF4, CCDC136, STK36, PEG3, ATP5MC3, ATP5MC2, PSMF1, CSNK2A1, GYS1, TCEAL7, CDR1, ATP2A2, FBXL16, RETREG3, PIPOX, ATP1A3, DPYSL4, DPYSL2,
MLF2, CFLAR, ASGR2, HLA-DPA1, VCL, CPLX1, GARIN1B, DNAJA1, RNF139, MYO1D, MYO1B, LGALS9, LGALS3, TRNT1, SLC39A10, BMP4, CHD4, CAP2, TTC1, TTC3, TTC8, MPI, MPZ, ZFP36L2, ADH6,
REPIN1, DBNL, NOVA1, IL2RB, ERC2, CDK19, BFSP2, FAM216B, B3GNT3, AAMP, PTK2, PRKAA1, DDX21, FBLIM1, GPAA1, GPRIN1, SLC44A3, HBD, HBB, MUC20, MFAP3L, RNF4, MISP, GDE1, HIPK4,
LARP1, TMEM123, SLC35B2, S100A9, S100A8, S100A1, SEC24C, RUVBL2, SHD, STX3, RPS3A, TFR2, YY1, CCDC39, COPG1, PLK4, MAGED2, ATP8B3, NEB, PFDN1, PDE4DIP, CRIP2, PLP1, MAD1L1, TTLL5,
TTLL4, TTLL2, FERMT1, SAXO6, CRH, AOX1, KCNE2, CSNK1D, SERPINF1, SERPINF2, OXCT2, HEPH, WSB1, FTCD, RGPD4, SPP1, ACTL7B, ETNK1, CA12, CA11, RAB25, ZPBP2, LHFPL7, TPM4, FBXW7,
ETFA, TJP2, PRLR, RPUSD3, ZNF616, SLC3A2, VARS1, RDH11, MBTPS2, ABHD14A, HPGD, CACNB4, MKI67, RPL3L, PCDH9, RPL39, RPL36, RPL34, RPL35, RPL32, ATF4, PLPP2, BUB1B
